Organism: Homo sapiens
Source: Gene Ontology annotations
Aspect: biological process
Evidence codes: IEA electronic annotation; IMP mutant phenotype; ISS sequence or structural similarity

Genes annotated directly (6):
- FOXI3 (forkhead box I3): involved in, IMP PMID:37041148
- NKX2-5 (NK2 homeobox 5): involved in, ISS PMID:8900537
- NKX2-6 (NK2 homeobox 6): involved in, ISS
- PTCH1 (patched 1): involved in, IMP PMID:8681379; IMP PMID:8981943
- TBX1 (T-box transcription factor 1): involved in, IMP PMID:14585638
- TGFBR1 (transforming growth factor beta receptor 1): involved in, ISS

Genes annotated directly: involved in, IEA (5):
- HOXA2 (homeobox A2)
- RIPPLY3 (ripply transcriptional repressor 3)
- PLXNA2 (plexin A2)
- NKX3-1 (NK3 homeobox 1)
- SIX1 (SIX homeobox 1)

Genes annotated directly: involved in, ISS; IEA (6):
- ISL1 (ISL LIM homeobox 1)
- BMP7 (bone morphogenetic protein 7)
- BMP5 (bone morphogenetic protein 5)
- SIX4 (SIX homeobox 4)
- TBX2 (T-box transcription factor 2)
- GATA3 (GATA binding protein 3)

Further genes annotated to more specific terms (8):
BMP4 BMPR1A EDN1 EDNRA FOLR1 HES1 NOG TGFB2

GO term: pharyngeal system development
The process whose specific outcome is the progression of the pharyngeal system over time, from its formation to the mature structure. The pharyngeal system is a transient embryonic complex that is specific to vertebrates. It comprises the pharyngeal arches, bulges of tissues of mesoderm and neural crest derivation through which pass nerves and pharyngeal arch arteries. The arches are separated internally by pharyngeal pouches, evaginations of foregut endoderm, and externally by pharyngeal clefts, invaginations of surface ectoderm. The development of the system ends when the structure it contributes to are forming: the thymus, thyroid, parathyroids, maxilla, mandible, aortic arch, cardiac outflow tract, external and middle ear.
Identifier: GO:0060037
Parent terms: is a system development; is a animal gross anatomical part developmental process; part of chordate embryonic development
Child terms with annotated genes: pharyngeal arch artery morphogenesis (8)
